Organism: Homo sapiens
Source: DIANA-TarBase v9

Targets supported by HITS-CLIP (386):
ABCA5, ABR, ACAD8, ACAP2, ACER3, ACIN1, ACTR1B, ADAMTS1, ADCY9, ADGRV1, ADNP2, AFF4, AMOTL1, ANK2, ANKRD17, ANP32B, AP5M1, ARFGEF2, ARFGEF3, ARFIP1, ARHGEF17, ARIH1, ATG13, ATP11B, ATP8A1,
ATRNL1, AUP1, AVL9, B4GALT6, BAG4, BAZ2B, BCL9L, BMPR2, BNIP2, BRAP, BTBD3, BTBD8, CA2, CAB39, CABYR, CACNA1C, CADM2, CADPS, CASD1, CBARP, CCDC47, CCNI, CCPG1, CDC42SE1, CDK12,
CDK17, CDYL, CELF4, CEP85L, CETN2, CHD4, CHD9, CHST10, CITED2, CKAP5, CLASP2, CNOT1, CNTN1, COL24A1, COPG1, COPS4, COQ4, CPLANE1, CPSF7, CRIM1, CSNK1A1, CSRNP3, CTNNB1, CUL1, CUL3,
DAAM1, DAB2IP, DCLRE1C, DENND6A, DGKI, DHX15, DHX9, DIP2B, DIRAS2, DIS3L, DLG2, DMXL1, DMXL2, DNAJC6, DNMT1, DPP4, DST, DUSP5, DYNC1I1, EEA1, EGR1, EIF2S1, EIF4G2, ELAVL1, ELP2,
ENPP2, ENSG00000203546, ENSG00000250644, ENSG00000267261, ENSG00000285238, ENSG00000288637, ENSG00000290315, ENSG00000291240, EPB41L2, EPG5, EPHA4, ERGIC3, ERO1B, ETF1, FABP7, FAT3, FBXO44, FBXW11, FBXW7, FMNL2, FNIP1, FOXG1, FRS2, FUT9, FZD3,
G2E3, G3BP2, GABRA5, GALC, GALNT16, GOLIM4, GPHN, GPRASP1, GRAMD1A, GRIA2, H2BC18, HACD3, HCFC1, HEATR5A, HECA, HECTD4, HEPH, HIF1AN, HIPK1, HNRNPAB, HNRNPK, HNRNPUL1, HOMER1, HOOK1, HSDL1,
HTT, IARS1, IARS2, IFITM10, IGF1, IGF2R, IL1R2, INTS1, JAK1, KAT14, KAT2A, KAT6B, KAT7, KCNJ2, KCNJ9, KCNK10, KIAA0319L, KIF13A, KIF5A, KIF5B, KIF5C, KLHL9, KMT2A, KTN1, LAMC1,
LAPTM4A, LIFR, LRRC8A, LTBP1, LUC7L3, MACF1, MACO1, MAD2L1, MAP2K1, MAPK8, MARK1, MATR3, MBTPS2, MCHR2, MDH2, MED13, MED13L, MED14, MFSD6, MGAT4A, MICAL3, MICU3, MINDY3, MLLT6, MN1,
MORC3, MRPL1, MRPL22, MTDH, MTHFD1L, MYBPC1, MYCBP2, MYEF2, MYH10, NAPG, NAV1, NAV2, NCAM1, NCOR2, NDP, NDRG1, NEB, NELFCD, NFAT5, NFIB, NFIC, NISCH, NKAP, NOP58, NPHP4,
NPTX1, P4HB, PAFAH1B2, PALLD, PALM2AKAP2, PANK1, PBRM1, PCSK1, PHF21A, PLAG1, PLK2, PLS3, PLXNC1, PNRC1, POLK, PPP1R10, PPP2CB, PPP3CB, PPP4R3B, PPP6C, PRKAR2B, PRKCE, PRMT9, PRPF39, PRRC2C,
PSAT1, PSMB7, PSMC2, PTPN13, PTPN14, PTPRO, PTPRR, PTPRZ1, PURA, QDPR, QRICH1, RABEPK, RALYL, RAP1GDS1, RBBP7, RBFOX2, RBM12B, RBM4, RER1, RIC8A, RIMKLA, RIMS2, RNF128, RORA, RPL22L1,
RPS6KA1, RPS6KA2, RPS6KA5, RUFY3, RYR2, SACM1L, SART3, SBF2, SCN2A, SCN3A, SCN8A, SEC24A, SEC24D, SENP6, SGSM2, SHTN1, SIPA1L1, SIPA1L3, SLC12A5, SLC17A6, SLC25A36, SLC30A5, SLC44A2, SLC49A4, SLC4A10,
SLC4A3, SLC6A12, SLC75A1, SLC7A4, SLC9A9, SLCO4A1, SLITRK3, SMAD4, SMARCA2, SMG1, SOX11, SP3, SPARC, SPCS1, SRSF3, STAG1, STIM2, STK39, STRAP, STRBP, SYNCRIP, SYNE1, SYT16, TAF5, TAOK3,
TARBP1, TBC1D15, TCP1, TF, TGFB2, THRAP3, THSD7B, TJP1, TLCD5, TM9SF2, TM9SF4, TMEM115, TMEM248, TMEM62, TNFAIP3, TOP1, TRA2B, TRAPPC11, TRIM2, TRIR, TRPS1, TTC14, TYRO3, UBE2QL1, UBL3,
UBQLN1, UBR3, UBR5, UGGT1, UGP2, UNC13A, USP11, USP35, USP37, USP6NL, USP7, UTP20, VCAN, VPS13A, VRK3, VWA2, WASF1, WDR17, WDR19, WDR59, WHRN, XRCC6, YTHDC2, ZBED6, ZBTB41,
ZBTB7A, ZCCHC14, ZFYVE9, ZNF106, ZNF292, ZNF326, ZNF383, ZNF532, ZNF644, ZRANB2, ZZEF1

Targets supported by HITS-CLIP, PAR-CLIP (20):
CANX CLTC CPSF6 CSDE1 DHX36 DICER1 FAT1 FOXJ3 IGF1R KLHDC10 MDN1 MSI2 PCBP2 PPP2R1B PSMD5 SECISBP2L SRRM2 SYT1 USP34 ZFP36L2

Targets supported by PAR-CLIP (284):
ABCF2 ABTB3 ACTB ADIPOR2 ADK ADNP AGO2 AGPAT4 AKAP11 AKAP8L AMD1 APOBEC3G ARHGAP1 ARHGEF10 ARPP19 ATL3 ATP6AP2 B2M BHLHE40 BICD2 BRAF BRK1 CACUL1 CALCRL CAMSAP1
CAND1 CCNA2 CCND1 CCND2 CD46 CDK13 CDKN1A CEP43 CGGBP1 CHCHD1 CLN6 CNTNAP1 CPEB2 CPT2 CR1L CREBBP CREBL2 CTBP2 DDX27 DENND4C DENND5B DHX57 DLK1 DNAJC15 DR1
DSEL DUSP16 DUSP7 DYNC2I2 E2F5 E2F7 EFCAB14 EHBP1 EIF1B ELFN1 ELMO2 ELOVL5 EMSY ENAH ENPP5 ENTREP1 EPS15 ERH FAM193A FAM204A FBXO21 FBXO30 FDFT1 FEM1B FGL2
FIGN FOXN2 FYRD1 GALNTL6 GANAB GHITM GJC1 GLCCI1 GLIPR2 GLMN GLRX3 GMEB1 GNAI1 GNAI3 GNAQ GNS GOLM1 GPCPD1 GPI GPR176 GPR63 GRPEL2 H2BC9 H3-4 HACD4
HERPUD2 HIC2 HNF4G HSD17B4 HSPH1 IFT38 IGF2BP2 INHBA INTS6 IPO11 IPO13 IRF4 JCAD KANSL1 KDM5B KLF9 KLHL15 KMT2E LATS2 LEPROT LEPROTL1 LGR4 LIN52 LONRF1 MAN1A1
MASTL MAT2A MATN3 MCPH1 MECP2 MEF2D METAP1D MLLT11 MNAT1 MOB4 MPDU1 MPZL1 MSH6 MT-ATP6 MT-CO2 MT-ND1 MT-ND5 MTOR MTUS1 MYL12B MYO1D N4BP2 NBR1 NCAPH NETO1
NIBAN1 NIPAL1 NOTCH2 NSD1 NSMCE2 NT5DC2 NUDT5 OAS2 ORMDL3 OTUB1 PAFAH1B1 PCDHB15 PDS5B PDZD8 PEMT PEX13 PHC3 PIK3C3 PITHD1 PKP4 PLEKHH1 PLPP3 PNPT1 POGZ POLR1B
POLR2J2 PPP1R12A PPP1R3D PRKD3 PROSER1 PRR11 PSMB6 PSMD3 PSME4 PTPN12 PUS10 PWWP2A RAB11FIP2 RAB4A RAD51AP1 RAMAC RASA2 RBBP5 RBL1 RBL2 RC3H2 RCOR3 RDX RFC1 RIC1
RICTOR RNF139 RNF14 RNF167 RPL30 RPRD2 RPS21 RPS3 RUSF1 SAMD9L SBNO1 SEC23A SEMA3A SERINC3 SETD5 SGSH SHCBP1 SKI SLC35G1 SLC37A1 SLC68A1 SLC6A6 SND1 SPIN1 SPTBN1
SRF SSNA1 STC2 STK4 STMN1 STRN TAB3 TAF4 TASOR2 TBL1XR1 TCF3 TECPR1 TMEM181 TMEM267 TMEM60 TNKS TNPO1 TNRC6B TOR1AIP1 TOX4 TP73 TPI1 TRERF1 TRIM24 TRIM71
TRMT1L TSN TSPYL1 TTC38 U2AF2 UBE2G1 UBE2J1 UBE2R2 UBXN2A UHMK1 UMAD1 USP14 VARS1 VIM WNK1 WRN YIPF3 ZBED3 ZBTB25 ZBTB38 ZC3H13 ZFHX3 ZMAT2 ZMPSTE24 ZNF217
ZNF253 ZNF445 ZNF654 ZNF714 ZNF717 ZNF740 ZNF770 ZNF800 ZNF93

Targets supported by PAR-CLIP, qCLASH (1):
VPS37A

Targets supported by qCLASH (5):
- CAPN1 (calpain 1)
- HSP90AA1 (heat shock protein 90 alpha family class A member 1)
- IPO8 (importin 8)
- RPS17 (ribosomal protein S17)
- STARD13 (StAR related lipid transfer domain containing 13)

microRNA: hsa-miR-887-3p
